# fusion of sperm to egg plasma membrane involved in single fertilization

Organism: Mus musculus
Source: Gene Ontology annotations
Aspect: biological process
Evidence codes: IBA biological aspect of ancestor; IDA direct assay; IEA electronic annotation; IMP mutant phenotype; ISO sequence orthology; ISS sequence or structural similarity; NAS non-traceable author statement

The binding and fusion of a sperm, with the plasma membrane of the oocyte as part of the process of single fertilization. In sperm with flagella, binding occurs at the posterior (post-acrosomal) region of the sperm head.

Genes annotated directly (25):
- Adam1a (a disintegrin and metallopeptidase domain 1a): involved in, NAS PMID:8146185
- Catsper1 (cation channel, sperm associated 1): acts upstream of or within, IMP PMID:11595941
- Cd9 (CD9 antigen): involved in, IDA PMID:10634790; IDA PMID:10634791; IDA PMID:10700183; IDA PMID:21690351; 2 more
- Dcst1 (DC-STAMP domain containing 1): acts upstream of or within, IMP PMID:35393517 | involved in, IMP PMID:33871360
- Dcst2 (DC-STAMP domain containing 2): acts upstream of or within, IMP PMID:35393517 | involved in, IMP PMID:33871360
- Eqtn (equatorin, sperm acrosome associated): acts upstream of or within, IMP PMID:9674989 | involved in, IEA; IBA
- Fimp1 (fertilization influencing membrane protein 1): involved in, IMP PMID:32295885; IEA; IBA
- Frey1 (Frey regulator of sperm-oocyte fusion 1): acts upstream of or within, IMP PMID:36787362 | involved in, IMP PMID:35960805; IMP PMID:36050562; IBA
- Glipr1l1 (GLI pathogenesis-related 1 like 1): involved in, IMP PMID:31672133
- Hyal5 (hyaluronoglucosaminidase 5): involved in, IEA
- Izumo1 (izumo sperm-egg fusion 1): involved in, IDA PMID:15759005; IMP PMID:24739963; IMP PMID:31672133; IMP PMID:35960805; 3 more
- Izumo1r (IZUMO1 receptor, JUNO): involved in, IMP PMID:24739963; IDA PMID:27416963; IBA; IEA; 1 more
- Lyzl4 (lysozyme-like 4): involved in, IBA
- Lyzl6 (lysozyme-like 6): involved in, ISS; IBA; IEA; ISO
- Sofu1 (sperm-oocyte fusion factor 1): involved in, IMP PMID:32393636; IEA; IBA
- Spaca3 (sperm acrosome associated 3): involved in, IMP PMID:15982649; IBA; IEA; ISO
- Spaca5 (sperm acrosome associated 5): involved in, IBA
- Spaca6 (sperm acrosome associated 6): acts upstream of or within, IMP PMID:24275887 | involved in, IMP PMID:32210282; IMP PMID:32393636; IEA; IBA
- Spam1 (sperm adhesion molecule 1): involved in, IEA
- Spata46 (spermatogenesis associated 46): involved in, IMP PMID:27488028
- Spesp1 (sperm equatorial segment protein 1): acts upstream of or within, IMP PMID:20375058 | involved in, IEA; IBA
- Sppl2c (signal peptide peptidase 2C): involved in, IMP PMID:35960805
- Tmem95 (transmembrane protein 95): involved in, IMP PMID:32393636; IMP PMID:32484434; IMP PMID:34982145; IEA; 2 more
- Tpst2 (protein-tyrosine sulfotransferase 2): acts upstream of or within, IMP PMID:21339297
- Wdr54 (WD repeat domain 54): involved in, ISS; ISO; IEA

Shown not to apply (1):
- Itga3 (integrin alpha 3): acts upstream of or within, IMP PMID:12591243

Identifier: GO:0007342
Parent terms: is a cellular process involved in reproduction in multicellular organism; part of single fertilization
